# response to vitamin E

Organism: Rattus norvegicus
Source: Gene Ontology annotations
Aspect: biological process
Evidence codes: IDA direct assay; IEP expression pattern; IPI physical interaction

Any process that results in a change in state or activity of a cell or an organism (in terms of movement, secretion, enzyme production, gene expression, etc.) as a result of a vitamin E stimulus.

Genes annotated directly (25):
- Ada (adenosine deaminase): involved in, IDA PMID:16716042
- Alad (aminolevulinate dehydratase): involved in, IEP PMID:17572058
- Arg1 (arginase 1): involved in, IEP PMID:14624471
- Arg2 (arginase 2): involved in, IEP PMID:14624471
- Bcl2 (BCL2, apoptosis regulator): involved in, IEP PMID:26261574
- Becn1 (beclin 1): involved in, IEP PMID:19138675
- Cat (catalase): involved in, IEP PMID:19641679; IEP PMID:19914224
- Ccnd1 (cyclin D1): involved in, IEP PMID:17015179
- Ccne1 (cyclin E1): involved in, IEP PMID:16298738
- Cyp11a1 (cytochrome P450, family 11, subfamily a, polypeptide 1): involved in, IEP PMID:17280759
- Cyp1a2 (cytochrome P450, family 1, subfamily a, polypeptide 2): involved in, IEP PMID:16520233
- Eif2ak2 (eukaryotic translation initiation factor 2-alpha kinase 2): involved in, IPI with Prkra PMID:17953670
- Fkbp1b (FKBP prolyl isomerase 1B): involved in, IEP PMID:18611397
- Gpx1 (glutathione peroxidase 1): involved in, IEP PMID:16038882
- Gstt1 (glutathione S-transferase theta 1): involved in, IEP PMID:9855024
- Hmgcs1 (3-hydroxy-3-methylglutaryl-CoA synthase 1): involved in, IEP PMID:15753162
- Hsd17b3 (hydroxysteroid (17-beta) dehydrogenase 3): involved in, IEP PMID:17280759
- Hsd3b1 (hydroxy-delta-5-steroid dehydrogenase, 3 beta- and steroid delta-isomerase 1): involved in, IEP PMID:17280759
- Igf1r (insulin-like growth factor 1 receptor): involved in, IEP PMID:17447016
- Lep (leptin): involved in, IEP PMID:20404018
- Mef2c (myocyte enhancer factor 2C): involved in, IEP PMID:16534476
- Mif (macrophage migration inhibitory factor): involved in, IEP PMID:10609875
- Nos1 (nitric oxide synthase 1): involved in, IEP PMID:17200156
- Orm1 (orosomucoid 1): involved in, IEP PMID:11444866
- Srsf2 (serine and arginine rich splicing factor 2): involved in, IEP PMID:15247049

Further genes annotated to more specific terms (4):
Col1a1, Col2a1, Pawr, Pparg

Identifier: GO:0033197
Parent terms: is a response to vitamin; is a response to oxygen-containing compound
Child terms with annotated genes: cellular response to vitamin E (4)
